Organism: Homo sapiens
Source: Probes & Drugs

Targets (7):
- TP53 (tumor protein p53): biochemical pActivity 4.5
- HSD17B10 (hydroxysteroid 17-beta dehydrogenase 10): biochemical pActivity 4.4
- RORC (RAR related orphan receptor C): biochemical pActivity 4.6
- MEN1 (menin 1): biochemical pActivity 4.4
- CYP3A4 (cytochrome P450 family 3 subfamily A member 4): biochemical pActivity 4.5
- ALDH1A1 (aldehyde dehydrogenase 1 family member A1): biochemical pActivity 6.35
- KMT2A (lysine methyltransferase 2A): biochemical pActivity 4.4

Compound: PD195933
